Set: Familial hypertrophic cardiomyopathy
Species: Homo sapiens
Database: Enrichr library Rare Diseases GeneRIF ARCHS4 Predictions
Set type: genes associated with a disease
Resource: https://www.ncbi.nlm.nih.gov/gene/about-generif

Genes (200):
ABRA AC013461.1 ACO2 ACTA1 ACTN2 ACTN3 ADPRHL1 ADSS1 AGL ALPK3 AMPD1 ANKRD1 ANKRD2 ANKRD23 APOBEC2 ART3 ASB10 ASB11 ASB15 ASB2 ATP2A1 ATP2A2 C10orf71 CA3 CACNA1S
CACNG1 CAND2 CAP2 CASQ1 CASQ2 CAVIN4 CFL2 CH17-472G23.4 CKM CKMT2 CLIC5 CMYA5 COQ8A CORO6 COX6A2 COX7A1 CSRP3 CTNNA3 DCAF6 DES DHRS7C DUSP13B ENO3 FABP3 FBP2
FBXO40 FHL1 FHL3 FHOD3 FITM1 FXYD1 FYCO1 GOT1 GPD1L GYS1 HHATL HJV HRC HSPB2-C11orf52 HSPB3 HSPB6 HSPB7 HSPB8 ITGA7 ITGB1BP2 JPH2 KCNJ12 KIF1C KLHL31 KLHL38
KLHL40 KLHL41 LDB3 LDHD LMOD2 LRRC14B LRRC2 LRRC39 MAP4 MB MFN2 MLIP MYADML2 MYBPC1 MYBPC2 MYBPC3 MYF6 MYH2 MYH7 MYL1 MYL2 MYL3 MYLK2 MYO18A MYO18B
MYOM1 MYOM2 MYOM3 MYOT MYOZ1 MYOZ2 MYPN MYZAP NEB NEBL NEXN NFE2L1 NMRK2 NPY6RP NRAP NT5C1A OBSCN OGDH PACSIN3 PDE4DIP PDLIM3 PDLIM5 PEBP4 PERM1 PFKM
PGAM2 PGM1 PLN PLPP7 POPDC1 POPDC2 PPDPFL PPP1R12B PPP1R3A PPP1R3C PRKAG3 PROB1 PTP4A3 PYGM RBM24 RHOQ RP11-766F14.2 RPL3L RPL7P3 RYR1 RYR2 S100A1 SCN4A SCN5A SEMA6C
SGCA SGCG SH3BGR SHISA4 SLC25A4 SLC41A1 SLN SMCO1 SMPX SMTNL1 SMTNL2 SMYD1 SNTA1 SPEG SRL STAC3 STYXL2 SVIL SYNM SYNPO SYNPO2L SYPL2 TACC2 TCAP TCEA3
TECRL TMEM38A TMOD4 TNNC1 TNNC2 TNNI1 TNNI2 TNNI3 TNNT1 TNNT2 TNNT3 TPM2 TRDN TRIM54 TRIM63 TTN TXLNB UCP3 UNC45B USP13 VGLL2 WI2-1896O14.1 XIRP1 XIRP2 ZBTB47
